Disease: keratoderma-ichthyosis-deafness syndrome, autosomal recessive
Species: Homo sapiens
Database: GenCC gene-disease validity submissions
Identifier: MONDO:0859278

Genes (1):
- VPS33B (VPS33B late endosome and lysosome associated): moderate (autosomal recessive, G2P) PMID:28017832
